Recombination nodule
Homo sapiens, Enrichr library Jensen COMPARTMENTS

Set type: proteins located in a subcellular compartment
Resource: http://compartments.jensenlab.org/

Genes (24):
CDT1 SPO11 CCNB1IP1 F11 DMC1 MSH5 MLH1 SLC39A2 MLH3 RAD50 SYCP3 SULT1A3 SLC39A1 MNT SYCE1 TECR RAD51 FAM20C PDS5A GLI3 MSH4 MRE11 ZP3 C14orf39
